oxalate oxidase activity
Arabidopsis thaliana, Gene Ontology annotations

Catalysis of the reaction: 2 H+ + O2 + oxalate = 2 CO2 + H2O2.

Identifier: GO:0050162
Parent terms: is a oxidoreductase activity, acting on the aldehyde or oxo group of donors, oxygen as acceptor
Aspect: molecular function
Evidence codes: IDA direct assay

Shown not to apply (3):
- GER1: enables, IDA PMID:10987552
- GER2: enables, IDA PMID:10987552
- GER3 (germin 3): enables, IDA PMID:10987552
